# GRK4

Organism: Homo sapiens
Source: miEAA, miRTarBase mature

microRNAs (44):
hsa-miR-122-3p, hsa-miR-143-5p, hsa-miR-1976, hsa-miR-19b-3p, hsa-miR-2116-3p, hsa-miR-24-3p, hsa-miR-340-3p, hsa-miR-4279, hsa-miR-4284, hsa-miR-4434, hsa-miR-4516, hsa-miR-4531, hsa-miR-4645-5p, hsa-miR-4662a-5p, hsa-miR-4673, hsa-miR-4676-5p, hsa-miR-4684-5p, hsa-miR-4685-5p, hsa-miR-4722-3p, hsa-miR-4755-3p, hsa-miR-4802-3p, hsa-miR-548a-3p, hsa-miR-548ar-3p, hsa-miR-548az-3p, hsa-miR-548c-3p,
hsa-miR-548e-3p, hsa-miR-548f-3p, hsa-miR-5582-3p, hsa-miR-5693, hsa-miR-5703, hsa-miR-575, hsa-miR-6499-3p, hsa-miR-6727-3p, hsa-miR-6747-3p, hsa-miR-6771-3p, hsa-miR-6776-5p, hsa-miR-6778-3p, hsa-miR-6781-5p, hsa-miR-6823-5p, hsa-miR-6827-3p, hsa-miR-6837-5p, hsa-miR-6858-3p, hsa-miR-7113-5p, hsa-miR-7977
